Organism: Homo sapiens
Source: Rat Genome Database disease ontology annotations
Evidence codes: IAGP association of genotype and phenotype

Genes annotated directly (1):
- POMT2 (protein O-mannosyltransferase 2): IAGP from ClinVar; IAGP from OMIM; IAGP from ClinVar PMID:15894594; 10 more

Disease: autosomal recessive limb-girdle muscular dystrophy type 2N
An autosomal recessive limb-girdle muscular dystrophy that has material basis in homozygous or compound heterozygous mutation in the POMT2 gene on chromosome 14q24.3.
Identifier: DOID:0110298
Synonyms: LGMD2N; LGMDR14; limb-girdle muscular dystrophy, autosomal recessive 14; limb-girdle muscular dystrophy-dystroglycanopathy, POMT2-related; limb-girdle muscular dystrophy-dystroglycanopathy, type C2; limb-girdle muscular dystrophy, type 2N
Parent terms: is a autosomal recessive limb-girdle muscular dystrophy
